Organism: Homo sapiens
Source: Enrichr library Rare Diseases GeneRIF Gene Lists
Set type: genes associated with a disease
Resource: https://www.ncbi.nlm.nih.gov/gene/about-generif

Genes (45):
CRLF2, HLA-B, HLA-A, SGPL1, CCL21, HMGB1, ESR1, CTSV, CHRNA1, PTEN, TP63, HLA-DQA1, IL17A, MTOR, FOXP3, GCM2, TYMS, LTA, IGF1, PTCRA, CD274, ADRB2, TNF, TNFSF13B, KLRK1,
CXCL13, TSHR, HLA-DRB1, ESR2, IL25, CXCL12, FOSL1, AGER, HLA-C, IL33, XIAP, NOTCH3, PDCD1, CCND1, CDKN1B, ACHE, NF1, HLA-DQB1, CTLA4, TSLP

Gene set: Thymic hyperplasia
